Middle East respiratory syndrome-related coronavirus: curated Gene Ontology annotations
Source: UniProt-GOA
Evidence codes: IPI physical interaction

protein binding (molecular function, GO:0005515)
- S (Spike glycoprotein): enables, IPI with UniProtKB:M1PFC6 PMID:29669833; enables, IPI with UniProtKB:P27487 PMID:29669833; enables, IPI with UniProtKB:P27487 PMID:23835475
